KLF3 (KLF transcription factor 3)
Homo sapiens, ChEA3 tissue library, colon

Content: genes co-expressed with the factor in samples of this tissue

Co-expressed genes (300):
ATP8B1, SH3BGRL2, CD164, CD2AP, SLC35D1, GNAQ, DYRK2, CTNND1, DSG2, GPBP1L1, TM9SF3, PHKB, DSC2, FZD5, EPCAM, LGR4, PPM1A, GALNT7, CRYBG1, RBM47, CDS1, RPS6KA3, SLC25A24, KIAA1671, GUCY2C,
ATP1B1, EEIG2, TRAK1, SOS2, MBOAT1, MYO5B, SH3D19, MCU, FCHO2, RAB11FIP1, KIF13B, MYO1D, IQGAP2, TGOLN2, MFSD6, KIAA0232, LNX2, OTULINL, EFNB2, CORO2A, PTP4A1, KRCC1, B3GNT5, NBR1, CASD1,
PLS1, HEPH, PAQR8, SPPL2A, CDH1, MOB3B, PSEN1, PAPSS2, EFCAB14, EDEM3, LHFPL2, PIK3C2B, AHCYL2, HNF4A, CDC50B, ATP11B, CDH17, PRKAA1, FNIP2, ARFGEF1, PAG1, TSPAN3, CAST, XK, KRT20,
MYO1E, LRRC1, XIAP, RAVER2, ERAP1, AFDN, DOP1B, PPARA, ATP8A1, CLINT1, FBXO34, IL13RA1, TMPRSS2, NIPAL2, ATP1A1, SHROOM3, FAM120A, RNF103, GOLM1, NET1, ATP10B, TMEM87B, SLC35B3, APAF1, TOX3,
SLC35A3, SOWAHC, CDC42SE2, CLMN, ASAP2, FARP2, GPD1L, SP1, STXBP5, UBR2, IRF6, ZNF217, SLC67A2, PDCD4, UGP2, CPT1A, GAB1, TLCD4, KBTBD11, HSD17B11, MICAL2, TMEM181, MMUT, CHP1, GAREM1,
CGN, TEP1, ACOX1, PPM1B, ZDHHC3, LRRC66, TMEM131, C2CD5, KHNYN, TMEM168, MGAT4A, MECOM, PYROXD1, SLC25A46, SLC22A23, EPB41L4B, SLC9A2, EIF4E3, ABCD3, CLIC5, GALNT3, PLEKHH1, JOSD1, TMCC3, PCDH1,
SNX9, CMTM4, GALNT12, CNNM4, GRAMD4, MAGI3, GALNT1, DNM2, ZNF33A, HECA, DNAJC3, TPMT, LY75, RASSF6, NRIP1, HIGD1A, TPD52, PAFAH2, A1CF, PFKFB2, CCDC68, FCGBP, PREP, UBL3, FEM1C,
FRYL, AFTPH, MXD1, HOOK1, STK24, VPS36, PLEKHA6, MYH14, STRN, ACTR2, SLC35F5, NEO1, PDE8A, LIPH, BMP2K, CTDSP2, APPL2, ARFGEF2, MYO6, NAPEPLD, GFPT1, PHLPP2, CASP7, UBE3B, PLD1,
HHLA2, DUSP16, DYNC1LI2, F11R, PARM1, VAV3, SUCLG2, SH3GLB1, C1orf21, EMP1, UTP14C, ARHGAP42, RALGAPA2, MIA2, STXBP3, ERGIC1, SATB2, CCNG2, PDCD6IP, MIER3, SPTBN1, FER1L6, ABHD17C, BICRAL, KIF16B,
IPMK, NCOA2, NR1I2, CTNNA1, PKP2, PTPRK, CAB39, RAB5B, SPRED1, USP54, SMPD3, PADI2, PCGF5, FAM110C, SCARB2, PPP2R5A, RAPGEF5, RFK, TRAPPC10, MBNL3, MUC13, DDX60, PTPRF, SYTL2, PANK3,
ERBIN, PITPNM3, ANKH, MYO7B, SPG11, CANT1, WASHC2C, CASK, SEPSECS, PLEKHA7, TDP2, CAPN5, HADHA, MAP3K2, POF1B, GPA33, RAB11FIP4, CHPT1, ZBTB38, MAPK13, SMIM14, EIF4EBP2, ESRP1, TFCP2L1, SACM1L,
ADCY6, SLC4A4, KLF13, MAOA, TMEM248, DDX17, IBTK, PWWP2A, TRANK1, MAPK6, DHX32, ANO10, GCC2, PTBP3, PGGT1B, B3GALT5, SLC44A4, MAP3K5, NT5C2, P2RY1, GOLGA3, SNX30, SIPA1L2, PLCE1, TMBIM6
